# poly(A)-specific ribonuclease activity

Organism: Saccharomyces cerevisiae S288C
Source: Gene Ontology annotations
Aspect: molecular function
Evidence codes: EXP inferred from experiment; IBA biological aspect of ancestor; IDA direct assay; IEA electronic annotation; IMP mutant phenotype; NAS non-traceable author statement

Catalysis of the exonucleolytic cleavage of poly(A) to 5'-AMP.

Genes annotated directly (6):
- CCR4 (CCR4-NOT core exoribonuclease subunit CCR4): enables, IEA; IBA
- NGL1 (RNA exonuclease): enables, IBA
- NGL2 (RNA exonuclease): enables, IBA
- NGL3 (3'-5' poly(A) RNA exonuclease): enables, IDA PMID:21965533; IBA
- PAN2 (poly(A)-specific ribonuclease): contributes to, IMP PMID:8550599; IBA | enables, EXP PMID:24880344; IEA
- POP2 (CCR4-NOT core DEDD family RNase subunit POP2): enables, IEA; IBA

Complexes and other annotated entities (2):
- CCR4-NOT mRNA deadenylase complex: enables, NAS PMID:11889048
- PAN2-PAN3 mRNA deadenylation complex: enables, IDA PMID:24880344

Identifier: GO:0004535
Synonyms: poly(A)-specific RNase activity
Parent terms: is a 3'-5'-RNA exonuclease activity
